# R6stR

Organism: Caenorhabditis elegans
Source: Alliance of Genome Resources curated wild-type expression

Post-embryonic cell of pedigree V6R.pppppapp, male sensory rays, structural cell.

Genes expressed here (6):
- mab-21 (Protein male abnormal 21): (Nematoda Life Stage, in situ reporter) PMID:11500979
- mab-7 (Protein male abnormal 7): (Nematoda Life Stage, in situ reporter) PMID:17959165
- plx-2 (Plexin-2): (Nematoda Life Stage, in situ reporter) PMID:15030761
- ram-5 (ZP domain-containing protein): (Nematoda Life Stage, in situ reporter) PMID:10899109
- sin-3 (Paired amphipathic helix protein sin-3): (Nematoda Life Stage, in situ reporter) PMID:17506990
- unc-130 (Forkhead box protein unc-130): (Nematoda Life Stage, in situ reporter) PMID:11018016

Identifier: WBbt:0004008
Synonyms: V6R.pppppapp
Parent terms: is a post-embryonic cell; is a ray structural cell; part of ray 6 right
